# ESR1 (estrogen receptor 1) (part 12 of 12)

Organism: Homo sapiens
Source: UniBind robust binding sites
Method: ChIP-seq peaks with a well-placed motif match, within 1000 bases of a transcription start site; from most of the collection's experiments

Genes with a site, most supported first, continued:
RPS10P4, ENSG00000241889, DRD3, AC093010.2, ENSG00000240002, AC026341.3, LOC124909412, DRG1P2, ENSG00000242816, LOC105374058, IGSF11-AS1, ENSG00000251012, NR1I2, FSTL1, AC079841.2, RPL7AP11, FBXO40, PARP15, LOC124906346, ENSG00000242001, SNRPCP11, ENSG00000241439, AC063919.1, CHST13, SF3A2P1,
AC133681.1, LINC02016, POU5F1P6, ENSG00000239503, EFCC1, JMJD4P1, MIR6826, COL6A5, GSTO3P, BCL2L12P1, PSMC2P1, ENSG00000242337, TF, DPPA4P2, KY, SDHBP1, LINC01210, AC007159.1, ENSG00000239207, EEF1A1P25, PRR23A, ENSG00000178631, KRT18P35, LOC105374134, ENSG00000244124,
RPL8P3, ENSG00000244171, ST13P15, ENSG00000248374, ENSG00000244358, AC107021.1, ENSG00000279320, LINC02010, ZIC4, ENSG00000289451, LOC124909496, LINC02032, AC092958.4, ENSG00000205412, ENSG00000241993, ANKUB1, ENSG00000242791, ENSG00000271711, AC078816.1, GPR87, LINC02066, ENSG00000242097, AADACP1, SUCNR1, ENSG00000289315,
LOC102724289, RN7SL300P, ENSG00000238755, GPR149, LOC105374171, LINC01487, ENSG00000239443, AC084036.1, ENSG00000239706, AC104411.1, KRT18P34, RFKP6, RPS2P19, ENSG00000244009, LINC01322, ENSG00000224962, ENSG00000239238, ENSG00000244381, AC078795.2, KRT18P43, AC073288.2, ENSG00000241416, MTCO1P58, TMEM212, RN7SL141P,
MMACHCP1, SPATA16, EEF1B2P8, RNU6-1233P, TMEM38BP1, ENSG00000223715, ENSG00000231888, KCNMB3, PEX5L-AS2, ENSG00000241946, ENSG00000145075, LINC01206, AC084211.1, KLHL6, ENSG00000243584, MIR4448, HTR3D, HTR3E-AS1, ENSG00000288576, ENSG00000234548, ENSG00000226859, ENSG00000283149, LINC02043, ENSG00000233565, RTP1,
MASP1, LOC101929130, AC092941.1, AC092941.2, ENSG00000236182, ENSG00000232610, ENSG00000223812, FGF12-AS1, FGF12-AS3, ENSG00000236229, ENSG00000223986, ENSG00000286624, AC069421.3, ENSG00000288979, AC046143.2, RNU6-25P, RNU2-11P, ARL8BP1, SMCO1, NRROS, ENSG00000288990, MIR4797, LOC105374308, AC128709.3, RPL36P7,
MIR922, RNU6-821P, ENSG00000236246, ENSG00000290937, ENSG00000250238, ZNF732, ENSG00000248564, AC092574.2, NEUID, PDE6B, DGKQ, AC019103.1, RNF212, AC092535.4, ENSG00000215367, HGFAC, ENSG00000284727, ENSG00000290888, EVC2, EVC, CRMP1, ENSG00000286176, ENSG00000284847, MIR4798, AFAP1-AS1,
MIR95, ENSG00000251186, AC105345.1, CPZ, LOC101928532, ENSG00000284636, ENSG00000271057, SNRPCP16, USP17L18, ENSG00000250913, LOC105369250, FAM86MP, AC105916.1, MIR3138, LINC02360, HSP90AB2P, LOC100288683, C9orf78P2, C1QTNF7, CD38, FGFBP1, PROM1, ENSG00000242358, ENSG00000248138, KRT18P63,
ENSG00000286046, ENSG00000248238, ENSG00000248515, ENSG00000248343, LOC105374524, ENSG00000249453, ENSG00000251638, LOC124900179, ENSG00000286321, AC097480.1, MESTP3, LOC100533708, ENSG00000286212, AC093606.1, RNU6-573P, ENSG00000251438, RPL21P45, PSME2P4, AC098680.2, ENSG00000248227, AC021860.1, AC021148.2, ENSG00000180610, CHRNA9, MIR4802,
ENSG00000249745, LINC00682, ENSG00000249887, DCAF4L1, BEND4, ENSG00000285454, SHISA3, KCTD8, GABRB1, ZAR1, AC097522.2, PDCL2, AC110611.1, ENSG00000200741, AC013724.1, AC107396.1, LINC02619, MIR548AG1, ENSG00000248336, LARP1BP1, LOC105377253, LINC02232, ENSG00000285711, AC110809.1, ENSG00000270257,
FTLP10, ENSG00000250642, ENSG00000162840, ENSG00000289942, TMPRSS11E, UGT2B17, AC021146.12, UGT2B26P, LOC642474, UGT2B11-AS1, LOC100422022, SULT1E1, MUC7, ADAMTS3, PF4V1, EPGN, EREG, AC098825.1, PARM1, AC034139.1, LOC124900891, AC107072.1, ENSG00000270244, ENSG00000289443, AC092542.1,
RPSAP39, BMP3, SCD5, LOC391674, AC114781.2, AC104063.1, RPL3P13, ENSG00000249973, NAP1L5, ENSG00000276003, ENSG00000288563, SNCA-AS1, AC093810.1, GRID2, HPGDS, UNC5C, ENSG00000271474, PDHA2, STPG2-AS1, ENSG00000227118, ENSG00000249055, ADH1B, ADH1C, ENSG00000250300, AC097459.1,
MIR8066, KRT8P46, TACR3, CXXC4, ENSG00000252136, AC004069.1, ENSG00000278589, COL25A1-DT, LRIT3, ENPEP, ENSG00000250103, ENSG00000243280, RTEL1P1, EIF3KP3, AC093765.5, RNU6-119P, HAVCR1P2, ENSG00000287290, ENSG00000223605, LINC02262, ENSG00000228358, RPSAP35, ENSG00000230671, ENSG00000291201, ENSG00000249244,
ENSG00000250344, NDNF, TNIP3, SMIM43, PP12613, LOC124900774, AC108075.1, AC121154.1, AC133530.1, AC104664.1, AC097462.3, SLC25A31, LINC03140, AARS1P1, EEF1A1P35, ENSG00000249311, SLC7A11-AS1, ENSG00000249302, UCP1, ENSG00000248621, ENSG00000249661, ENSG00000250835, LOC100287014, LOC100419356, AC106871.1,
ENSG00000285783, ENSG00000273621, MIR7849, POU4F2, TTC29, AC092435.3, LINC02507, RN7SL254P, AC105343.2, AC112242.1, AC097375.1, AC097375.4, AC079340.3, AC079340.1, AC023424.3, RPS14P6, AC106865.2, ENSG00000250771, RNF175, LINC02433, AC093817.2, ENSG00000249901, ENSG00000289999, FSTL5, TKTL2,
RN7SKP105, ENSG00000177803, AC079349.1, AC084724.1, LINC02275, LINC01612, ENSG00000250968, ENSG00000249525, AC074254.1, ENSG00000286039, ENSG00000288776, HAND2-AS1, LOC105377543, LINC02268, LOC100419741, ENSG00000251174, RN7SKP13, LOC112268472, CLDN22, AC107222.2, TRPC6P7, RNU6-1055P, F11-AS1, FAT1, ENSG00000250971,
ENSG00000249747, AC108046.1, ENSG00000250658, ZFP42, FAUP3, TRIML2, ENSG00000249378, ENSG00000289879, ENSG00000250523, ENSG00000250666, RNA5SP174, SLC9A3, ENSG00000250385, AC026740.1, NKD2, SLC6A3, MIR4277, LOC100130748, ENSG00000250716, ENSG00000248118, ALG3P1, AC026736.1, ENSG00000278913, UBE2QL1, AC025756.1,
ENSG00000279125, LINC02199, AC012640.1, ENSG00000280369, MIR6131, ENSG00000251196, ENSG00000249485, ENSG00000243538, RNA5SP180, FTH1P10, AC026785.2, LINC02218, TAF11L2, H3P18, H3P19, H3P21, ENSG00000248471, LOC391768, ENSG00000250715, ENSG00000248766, AC091946.1, ENSG00000248591, DPPA3P12, ENSG00000277878, ENSG00000249226,
ENSG00000250587, CDH6, ENSG00000250482, RNU6-363P, AC025178.1, TMEM183AP2, ENSG00000250672, RPS8P8, LINC02160, RNU6-923P, ADAMTS12, SLC45A2, ENSG00000215156, ENSG00000290548, UGT3A2, NADK2-AS1, RNA5SP181, SLC1A3-AS1, KRT18P31, WDR70, AC034226.1, EGFLAM-AS5, FYB1, DAB2, ENSG00000289699,
KRT18P56, LOC105374736, LOC124900202, RPSAP38, AC025171.5, RNU6-381P, ENSG00000287540, HCN1, ENSG00000286048, ENSG00000287367, LOC124900976, AC034238.2, DDX4, ANKRD55, HMGN1P17, AC008940.1, ENSG00000250961, ENSG00000271257, LINC02108, CAB39P1, KRT8P31, LINC03123, ENSG00000268942, LOC100420027, HTR1A,
SHISAL2B, AC010359.3, ENSG00000249721, ENSG00000253801, LOC124900198, AC093248.1, NDUFB9P1, ENSG00000253333, AC093278.2, ENSG00000251467, LOC340090, ENSG00000247993, ENSG00000251604, LINC01331, ENSG00000242198, LOC100996384, SAP18P1, ENSG00000251107, ENSG00000277188, S100Z, ALDH7A1P1, ENSG00000213763, DMGDH, BHMT2, BHMT,
LOC124900205, ENSG00000238254, THBS4, RASGRF2, ENSG00000251450, ACOT12, ENSG00000248105, VCAN-AS1, RN7SKP295, RPL13AP14, LOC124900200, ENSG00000250306, MIR9-2, POU5F2, AC108102.1, GLRX, MIR583HG, AC008906.1, ERAP2, LIX1, KRT8P32, RNU6-402P, RPS9P3, ENSG00000227762, ENSG00000250391,
PDZPH1P, ENSG00000251204, RN7SKP122, AC008871.1, ENSG00000248867, KRT18P42, HMGB3P16, ENSG00000286839, RN7SKP89, AC008494.2, SEMA6A-AS1, ENSG00000250891, CATSPER2P2, RNA5SP190, TUBAP15, ENSG00000234259, ENSG00000249916, KRT8P33, KRT18P16, ENSG00000242814, CTXN3, AC008588.1, ENSG00000249312, RPL11P2, ENSG00000290020,
ENSG00000286676, ENSG00000234758, MEIKIN, ENSG00000253067, AC063976.1, PDLIM4, MIR3936, IL5, ENSG00000230612, ENSG00000235253, ATP6V0E1P1, ENSG00000250244, AC109454.2, MTND5P11, EPIST, AC008406.2, AC008406.1, LOC107986453, ENSG00000164616, SMAD5-AS1, AC109439.2, KLHL3, AC104116.1, REEP2, ENSG00000271196,
LRRTM2, ENSG00000242683, RN7SKP64, MZB1, RNU5B-4P, SLC4A9, ENSG00000283602, DND1, PCDHA3, PCDHA6, PCDHA12, ENSG00000278915, PCDHB2, PCDHB3, PCDHB4, PCDHB17P, PCDHB7, PCDHB12, AC244517.11, ENSG00000288095, AC005618.2, PCDHGA12, RN7SL68P, FCHSD1, ENSG00000289306,
ENSG00000285366, AC008652.1, RPL35AP17, ENSG00000239602, POU4F3, STK32A, ENSG00000250343, SPINK1, SCGB3A2, ENSG00000288774, MARCOL, HMGN1P16, HTR4, MIR378A, ENSG00000251583, PDGFRB, CAMK2A, CD74, ENSG00000286331, SLC36A3, MIR6499, FAT2, SPARC, ENSG00000213433, ENSG00000286749,
AC026688.2, MRPL22, NIPAL4, ENSG00000285868, LINC02227, AC091979.2, EBF1, LINC02202, ENSG00000279204, ENSG00000248626, FABP6, ENSG00000253772, C1QTNF2, ZBED8, GABRA6, LOC100419716, LOC102546299, ENSG00000253236, LINC01947, FBLL1, INSYN2B, C5orf58, LCP2, ENSG00000253858, KCNIP1-AS1,
ENSG00000253213, ENSG00000213393, RN7SL339P, SMIM23, ENSG00000253218, LOC101928093, ENSG00000288737, NKX2-5, LINC02995, RPL12P22, HRH2, CEP192P1, AC139491.8, ARL10, MIR1271, MIR4281, AC113391.2, AC139795.2, ENSG00000249849, AC106795.3, FAM153CP, AC008659.1, ENSG00000278441, ADAMTS2, ENSG00000253520,
ENSG00000249876, ENSG00000278965, RASGEF1C, AC034213.1, FLT4, LOC100420514, ENSG00000248717, ENSG00000249287, RPL13P10, LOC729707, OR2V2, ENSG00000250900, AL035696.1, LINC03066, IRF4, AL356130.1, LINC01622, AL033381.2, AL033381.1, ENSG00000261730, FOXF2, MIR6720, ENSG00000218027, ENSG00000274855, ENSG00000232654,
LINC02525, TGILR, ENSG00000217566, AL162718.3, TFB2MP1, FARS2-AS2, ENSG00000218868, ENSG00000238221, RPS3P4, ENSG00000219294, ENSG00000285216, MIR5689HG, ENSG00000183674, ENSG00000229401, RNA5SP203, AL022724.2, ENSG00000215124, LOC100130357, AL353152.2, ENSG00000286277, 5S_rRNA, ENSG00000274212, ENSG00000216364, ENSG00000289097, RNU6-263P,
RNA5SP205, AL512380.1, BOLA2P3, ASS1P1, ENSG00000219681, H2BC1, H2AC1, H1-2, ENSG00000217159, H3C4, H4C6, H4C7, BTN2A1, ENSG00000290055, H4C9, ENSG00000290032, POM121L2, ENSG00000278332, H3C10, H4C11, H4C13, LOC124901506, OR2B8, ENSG00000291008, ZNF603P,
ZKSCAN3, ENSG00000231162, ENSG00000235559, RPL13P, RN7SL471P, HCG15, AL662791.1, OR2W1-AS1, OR2J2, LINC03003, OR2G1P, MAS1LP1, ENSG00000229281, OR2H2, ZFP57, AL645939.4, ENSG00000227262, HLA-K, TRIM40, TRIM26BP, ENSG00000229068, ENSG00000237923, MIR4640, PSORS1C2, RPL3P2,
ENSG00000228432, AL671883.3, LINC01149, LTB, ENSG00000204422, ENSG00000255552, SNORD52, C2-AS1, CYP21A1P, MIR6721, MIR6833, PBX2, ENSG00000226030, ENSG00000234515, HLA-DOA, COL11A2P1, MIR219A1, RING1, ENSG00000288751, ENSG00000225463, ENSG00000223457, ENSG00000228285, MIR3934, IP6K3, RPL7P25,
ENSG00000272374, ENSG00000227154, TULP1, ENSG00000232909, ENSG00000220734, FGD2, ENSG00000226976, CCDC167, MIR4462, ITGAEP1, DNAH8, ENSG00000231276, UNC5CL, ADCY10P1, TREML1, ENSG00000290034, TREML2, ENSG00000225690, TREM1, GUCA1A, BICRAL, AL136304.1, ENSG00000288564, ENSG00000272170, SLC22A7,
CAPN11, MIR4647, TMEM151B, DRC5, NUDT19P4, ENSG00000229349, PLA2G7, MEP1A, ADGRF5, LOC105375082, ENSG00000216813, ENSG00000217631, DEFB112, ENSG00000216913, ENSG00000225613, MIR5685, AL034374.1, KILH, ENSG00000220725, ENSG00000216687, KHDRBS2, EYS, RNU7-66P, RPL37P15, COL9A1,
ENSG00000232389, AL096709.1, MIR30A, LOC105377853, KRT19P1, ENSG00000218732, ENSG00000239626, DDX43, OOEP, ENSG00000218483, RNU1-34P, RNU6-1016P, ENSG00000231762, ENSG00000231533, AL132875.3, AL122017.1, RNA5SP210, ENSG00000219702, AL360157.1, SNORD50B, RNU4-12P, ENSG00000215477, ENSG00000220267, ENSG00000220130, ENSG00000226455,
ENSG00000224944, LOC124901505, AL391336.1, ENSG00000228082, ENSG00000218475, AL590608.1, PREP-AS1, RPL21P65, ENSG00000224987, MTHFD2P3, SNORA73, OSTM1-AS1, ENSG00000227072, RPL37AP3, RNU6-653P, ENSG00000213150, ENSG00000213149, ENSG00000219329, CCN6, Z99289.3, RFPL4B, FEM1AP3, SOCS5P5, ENSG00000289198, ENSG00000285446,
TRAPPC3L, CALHM5, CALHM4, ROS1, ENSG00000216316, ENSG00000272714, CLVS2, AL591428.1, RNA5SP216, ENSG00000213133, VIM2P, RSPO3, AL034349.1, TMEM244, ENSG00000280155, EEF1A1P36, ENSG00000234567, SLC2A12, ENSG00000287413, LINC03002, PDE7B, LOC124901409, RN7SKP299, RPL7AP37, RPL35AP3,
NHEG1, ENSG00000226004, RPSAP42, ENSG00000218499, ENSG00000274594, ECT2L, ENSG00000287820, PARLP2, TUBB8P2, PHACTR2-AS1, ENSG00000276680, ENSG00000289850, RNA5SP222, AL445123.1, NUP43, RAET1G, LOC124901527, AL078582.1, ENSG00000217372, AL590867.1, AL357075.3, ENSG00000275419, ENSG00000233044, AL391863.1, AL139330.1,
ENSG00000218226, PNLDC1, AL109933.5, ENSG00000292246, PACRG-AS2, AL137182.1, AL445307.1, AL136225.1, Z97205.2, ENSG00000216624, AL627443.3, LOC101929297, ENSG00000280850, ENSG00000280057, ENSG00000291286, HPAT5, TTLL2, ENSG00000235994, LOC107986550, LINC00242, AL049612.1, LOC101929614, ENSG00000288959, RPL12P23, DLL1,
ENSG00000249852, LOC442497, LOC116435278, PRKAR1B-AS1, MIR339, PFDN4P1, CARD11-AS1, AC073316.2, SDK1-AS1, ENSG00000283991, PAPOLB, ENSG00000288620, RBAKDN, OR10AH1P, ZNF890P, ENSG00000228974, RNF216-IT1, OCM, CCZ1, RPSAP73, GRID2IP, LOC124901582, CCZ1B, COL28A1, AC007128.2,
ENSG00000283117, ENSG00000222974, ENSG00000280340, MACC1-AS1, ABCB5, ENSG00000285592, ENSG00000105889, STEAP1B-AS1, MTCYBP42, GPNMB, RNU7-143P, RPS2P32, ENSG00000232553, STK31, NPY, ENSG00000234999, AC005100.1, AC091705.1, LOC100506236, ENSG00000290106, MIR148A, AC010719.1, HOXA1, HOXA10-HOXA9, HOXA11,
HOXA11-AS, ENSG00000273961, ENSG00000278592, ENSG00000243766, ENSG00000277469, ENSG00000278708, AC004080.1, LOC128966558, GTF3C6P3, ENSG00000288973, ENSG00000244480, AC005154.4, CRHR2, ENSG00000290103, ENSG00000250424, AC018648.1, AC007350.1, NCAPD2P1, TBX20, LOC124901616, LOC101928618, AOAH-IT1, TRGJ1, TRGJP1, TRGV9,
ENSG00000226212, TRG-AS1, KRT8P20, ENSG00000233854, LOC100422519, ENSG00000233225, MIR3943, RPL18AP10, ENSG00000239556, MIR6837, AC017116.1, PGAM2, AEBP1, MIR4649, CAMK2B, ENSG00000279853, NPC1L1, MIR4657, ELK1P1, SYSRN, ENSG00000242552, SRSF8CP, LINC01447, CDC14C, VWC2,
IKZF1, AC124014.1, ENSG00000227080, AC005999.2, RN7SL292P, AC006478.1, RN7SKP218, LINC01446, AC092848.1, EGFR-AS1, LOC100129276, ENSG00000273720, SNORA15, PHKG1, ENSG00000227491, ENSG00000223559, LOC650226, AC092447.4, ENSG00000290193, LOC100419642, ENSG00000234716, GUSBP12, SAPCD2P2, ENSG00000231232, ENSG00000237236,
ENSG00000233918, AC069285.2, LOC100421386, ENSG00000227397, AC115220.3, AC091685.1, HNRNPCP7, ENSG00000224669, LOC124901656, ENSG00000237026, RNU6-313P, ENSG00000177418, ENSG00000273142, TYW1, RNA5SP231, RNU6-832P, RNU6-229P, MIR3914-1, MIR3914-2, RN7SKP75, ENSG00000235581, CALN1, PMS2P7, STAG3L3, TRIM50,
TMEM270, AC099398.1, LIMK1, LAT2, GTF2I-AS1, CCL26, CCL24, ENSG00000232756, LOC100421387, ENSG00000222024, AC074024.1, SNRPBP1, ENSG00000229436, ENSG00000279326, EIF4EP4, DDX43P3, ENSG00000233491, ENSG00000213530, LINC03017, ENSG00000278236, AC002069.2, LINC02932, AC000120.1, AC000065.2, ENSG00000237729,
ENSG00000278959, LOC107986821, ENSG00000231153, ENSG00000271159, PPP1R9A-AS1, PON1, DLX6, ENSG00000231764, DLX5, RPL7AP40, TAC1, ENSG00000284627, LOC105375423, PVRIG, CASTOR3P, SPACDR, ENSG00000225807, MUC3A, AC254629.1, MIR4653, NAT16, LNCPRESS1, ENSG00000288749, AC005072.1, AC005086.2,
MIR4467, ENSG00000279482, ENSG00000289613, ENSG00000222386, LHFPL3, ENSG00000271482, PIK3CG, LOC105375448, LOC100421901, LRRN3, RNA5SP237, ENSG00000225358, ENSG00000279288, GPR85, LOC107986837, ENSG00000270997, ENSG00000243345, ENSG00000243243, ENSG00000231210, ENSG00000275359, AC106873.1, ST7-AS2, ENSG00000274344, CTTNBP2, KCND2,
CPED1, ENSG00000227371, FEZF1, FEZF1-AS1, ASB15-AS1, LINC03043, LINC03012, FSCN3, ENSG00000240579, LEP, GARIN1A, KCP, ENSG00000242162, ENSG00000240416, SMO, AC011005.4, RNA5SP244, RNA5SP245, LINC03008, CPA5, AC007938.2, AC008264.2, RPL31P36, ENSG00000236281, LOC101928782,
ENSG00000289175, RNF14P4, AC083862.2, ENSG00000227073, SLC13A4, FAM180A, LOC105375523, DGKI, ENSG00000289438, ENSG00000233951, ENSG00000223721, RNU6-1272P, MRPS33, AC005692.2, MGAM2, ENSG00000290605, PRSS59P, TRBV6-3, TRBV6-6, TRBV7-6, TRBV7-7, TRBV10-3, TRBV17, TRBV20-1, TRBVB,
TRBJ2-1, TRBJ2-2, TRBJ2-2P, TRBJ2-3, TRBJ2-4, TRBJ2-5, TRBJ2-6, TRBJ2-7, ENSG00000290099, MIR6892, EPHA1-AS1, OR2A25, OR2A2, OR2A15P, OR2A14, ARHGEF5, ENSG00000244479, ENSG00000284644, AC006974.1, RN7SL569P, RNY4, AC004877.1, AC093458.1, ENSG00000279536, REPIN1-AS1,
GIMAP4, GIMAP5, TMEM176A, TMEM176B, AC005486.1, CRYGN, ENSG00000240132, PRKAG2-AS2, YBX1P4, ENSG00000204894, SEPTIN7P6, ENSG00000270405, CCT8L1P, RNA5SP250, ENSG00000225416, ENSG00000224104, AC008060.4, LOC105375594, AC008060.2, SHH, RNF32-AS1, AC006357.1, AC006967.2, LOC105375614, AC006003.1,
ENSG00000233038, ENSG00000231980, MIR595, PTPRN2, ENSG00000224324, RPL21P76, ZNF596, ENSG00000223508, AC004908.2, ENSG00000279852, KBTBD11, MIR7160, RPL23AP54, AC079054.1, AF287957.1, LOC124901872, FAM90A10, MFHAS1, MIR124-1HG, MIR124-1, AC023385.1, PRSS51, AF131216.5, ENSG00000290828, AC107918.5,
C8orf48, AC011586.1, ENSG00000289145, MTND4LP26, SLC18A1, LZTS1, AC023403.1, AC015468.3, NPM2, FGF17, LGI3, SFTPC, AC037459.3, BIN3, PEBP4, ENSG00000289461, NEFL, AC107373.3, MIR6876, EBF2, ADRA1A, ENSG00000215288, MIR548H4, RNU6-1086P, ENSG00000253290,
LOC105379342, ENSG00000253615, RNU6-178P, AC025871.3, FZD3, LOC107986935, AC131254.2, LEPROTL1, ENSG00000289334, HIKESHIP3, TEX15, ENSG00000247134, MTND2P32, RNF122, UNC5D, ENSG00000254309, ENSG00000254320, ENSG00000233170, STAR, HTRA4, ADAM3A, ENSG00000254067, ADAM18, ADAM2, ZMAT4,
AC048387.1, NKX6-3, ENSG00000289921, ENSG00000253135, DKK4, POTEA, ENSG00000253319, ENSG00000286554, LOC124901942, AC024451.4, LOC101929268, AC022915.3, AC044893.2, PPDPFL, LOC100422267, ST18-AS3, RPL34P17, ENSG00000206144, NREPP2, AC113194.1, ENSG00000253667, RNU6ATAC32P, ENSG00000270980, XKR4, RN7SL798P,
MOS, ENSG00000254216, LOC286177, LOC101929488, ENSG00000287301, AC104350.1, RPL26P26, ENSG00000288041, ENSG00000250031, AC105150.1, SLC2A13P1, CHD7, ENSG00000237810, SRPK2P1, AC120042.2, AC018953.2, MIR124-2, MIR124-2HG, CRH, C8orf44, PTTG3P, MCMDC2, TCF24, RN7SL675P, PRDM14,
RNY3P14, LINC03020, MSC, TRPA1, AC078906.1, ENSG00000253784, RNU6-285P, AC027018.1, LY96, MIR5681A, MIR5681B, ENSG00000254023, ZFHX4-AS1, ENSG00000253919, AC036214.2, AC009686.1, RPL13AP18, AC034114.2, ENSG00000290914, SLC10A5, ENSG00000280193, AC060765.1, ENSG00000203413, CA1, ENSG00000227753,
ENSG00000254088, GOLGA2P1, AC090572.3, ENSG00000253778, ENSG00000254376, DCAF4L2, AC037450.1, ENSG00000275103, ENSG00000253394, AC004083.1, LRRC69, IRF5P1, MIR8084, ZNF317P1, AC120053.1, AC010834.1, AC023632.5, ENSG00000253528, AC012339.1, RPS2P33, RNU6-703P, ERICH5, ENSG00000253468, KCNS2, RNU6-748P,
RN7SKP85, ENSG00000237704, ENSG00000235683, AC018442.2, SNORD77B, ENSG00000253217, GAPDHP62, SNX31, AC027373.1, AP003469.3, RN7SL563P, LOC124902079, AP002907.1, RPS12P15, ENSG00000288945, MIR548A3, ENSG00000253997, ENSG00000253318, AC103853.2, SLC16A14P1, ENSG00000253676, ABRA, AP000428.2, AURKBP1, AC087620.1,
ENSG00000243287, LOC101060000, AC022634.2, TRMT10BP1, ENSG00000254185, LINC01608, AC009930.1, ENSG00000227514, SLC30A8, RN7SL228P, ENSG00000239917, TNFRSF11B, RN7SKP153, ENSG00000279347, COL14A1, ZHX1-C8orf76, ENSG00000253885, LINC00964, LOC105375743, AC084083.1, ENSG00000250563, RNVU1-32, MIR1206, RNU4-25P, ENSG00000278275,
LOC124902022, AC103718.1, GSDMC, LOC124900265, OC90, ENSG00000258417, TMEM71, MIR7848, SLA, CCN4, ENSG00000225259, AC133634.1, LOC101927798, ENSG00000254313, AC087045.2, FAM135B, AC107375.1, ENSG00000253266, ENSG00000280035, AC011676.1, AC011676.4, LOC124900270, AC104417.2, ADGRB1, ENSG00000232722,
RNU6-220P, MAPK15, ENSG00000204791, MIR6846, GPAA1, TSSK5P, MIR6848, SCRT1, MIR6893, ENSG00000232600, AC084125.1, FOXH1, AC084125.4, AC084125.3, AF235103.1, ENSG00000255530, ENSG00000255000, PGM5P3-AS1, ENSG00000284986, ENSG00000231808, RNU6-1327P, DMRT3, ENSG00000236199, VLDLR-AS1, RPS5P6,
ENSG00000182347, MTND6P5, MAHAC, RPS3AP54, RN7SL123P, ENSG00000288042, PTPRD, IMP3P1, ENSG00000275130, AL353595.1, TYRP1, RN7SL849P, LINC01235, ENSG00000288556, ENSG00000289185, RPL3P11, RPL7AP47, ENSG00000288876, FREM1, ENSG00000234297, RNU6-319P, SH3GL2, SLC24A2, AL158077.2, IFNE,
AL157937.1, AL451137.2, IFT74-AS1, MOB3B, ENSG00000285103, ENSG00000280683, ENSG00000232203, BOLA3P4, ENSG00000225693, ENSG00000270542, SUGT1P1, PRSS3P4, ENSG00000231991, ENSG00000230729, CNTFR-AS1, ENSG00000288583, SPATA31F3, SPAAR, ENSG00000225639, LOC105376030, ENSG00000250850, AL513165.1, FBXO10, ENSG00000237557, ENSG00000278077,
ENSG00000288225, ENSG00000204818, ENSG00000237451, LERFS, ENSG00000234042, PGM5, PGM5-AS1, TMEM252, TMEM252-DT, MAMDC2-AS1, TRPM3, RNA5SP285, ENSG00000230003, LOC101927358, RORB, AL137018.1, ENSG00000270954, RNU6-1228P, H3P32, ENSG00000236604, ENSG00000233457, MTND2P8, LOC101927450, NPAP1P6, ENSG00000267559,
ENSG00000290551, LOC442427, SLC28A3-AS1, ENSG00000213711, ENSG00000233713, CDC20P1, LINC02893, LINC02872, LOC112268032, ENSG00000277357, AL772337.2, ENSG00000214888, ENSG00000290882, ENSG00000289459, ENSG00000238110, RNU6-86P, ENSG00000225385, LINC02843, LINC00484, HSPE1P22, MIR4670, RNU6-714P, EEF1DP2, ENSG00000226668, ALOX15P2,
MIRLET7F1, MIRLET7A1, ENSG00000237679, YRDCP1, AL161729.3, ENSG00000225194, AL589843.1, ENSG00000228957, AL162385.2, ENSG00000224001, RN7SL794P, ENSG00000277465, ENSG00000234709, RPS2P35, ACNATP, MTND3P4, RNA5SP291, LINC03094, ENSG00000242111, RALGAPA1P1, ENSG00000232486, ENSG00000228948, ENSG00000228143, ENSG00000226535, ENSG00000226825,
ENSG00000236005, ENSG00000169253, AL358779.1, ACTL7A, MTND2P11, ENSG00000213539, PALM2AKAP2-AS1, ENSG00000232896, RN7SL430P, ENSG00000285115, FAM225B, AL162727.1, COL27A1, ENSG00000235797, LOC645266, DELEC1, ENSG00000234692, AL691420.1, AL137024.1, LOC101928797, TUBB4BP6, MIR147A, AL357936.1, AL162424.1, OR1J1,
OR1N1, OR1L4, OR5C1, RNY1P15, LHX2-AS1, ENSG00000231744, ENSG00000227068, AL162391.1, ENSG00000279137, AL356309.1, LOC102723566, ENSG00000234771, AL359091.4, TMSB4XP4, MIR219A2HG, MIR219B, MIR219A2, AL359091.5, ODF2-AS1, RNU7-171P, AL356481.3, VTI1BP4, AL158151.4, ENSG00000224307, RN7SL159P,
ENSG00000226355, ENSG00000234789, PRRX2, MIR6855, EXOSC2, QRFP, ENSG00000236658, PLPP7, AL160271.2, NTNG2, MIR6877, GBGT1, ENSG00000285245, MYMK, ADAMTSL2, AC002101.1, MIR3689A, LOC107987142, MIR4673, DIPK1B, ENSG00000274356, LCN10, ENSG00000213590, C8G, LINC02908,
ENSG00000236394, NSMF, ENSG00000255585, CACNA1B-AS2, ENSG00000276388, MT-ND6, MT-CYB, MT-TE, MT-TT, MT-TP, AL672277.1, RNA5SP498, ENSG00000236017, P2RY8, ASS1P4, NLGN4X, ENSG00000274923, ENSG00000225574, FAM9A, ENSG00000231619, ENSG00000282501, AC003666.1, ENSG00000291314, MIR548AX, EGFL6,
ENSG00000233247, BMX, ENSG00000237539, LOC124905266, LINC01456, ENSG00000196564, RN7SL48P, ADGRG2, AL928596.1, AL807740.1, YY2, PTCHD1, PCYT1B-AS1, PCYT1B, SCARNA23, ARX, MAGEB6B, ENSG00000231542, ENSG00000235510, FTHL18P, ENSG00000174678, LANCL3, LOC124905176, AL592164.1, RPS11P7,
ENSG00000237661, ENSG00000189145, ENSG00000226641, ENSG00000237206, AL023574.1, DUSP21, KRT8P14, VEZTP1, ENSG00000213997, ENSG00000288759, NDUFB11, RBM10, ZNF630, AC244636.3, SSX1, SSX3, PORCN-DT, EBP, ENSG00000286268, TBC1D25, ERAS, PIM2, ENSG00000288053, CCDC22, ENSG00000230216,
GAGE12B, ENSG00000213856, PAGE4, CPSF1P2, AL158055.1, AC233976.1, EZHIP, RBM22P7, XAGE3, TSPYL2, RNA5SP505, RPL7AP71, APEX2, PAGE5, PAGE3, ENSG00000227486, AL139397.1, PPP1R11P2, ENSG00000233661, ARHGEF9, LOC128031833, MTMR8, ZC3H12B, MSN, ENSG00000230039,
HEPH, COX6CP12, AWAT2, OTUD6A, ENSG00000235382, SLC7A3, NLGN3, ENSG00000213018, CXCR3, PIN4, FTX, ENSG00000277922, NEXMIF, ENSG00000232332, PBDC1, MIR384, FGF16, ATRX, ITM2A, TENT5D, CHMP1B2P, ENSG00000228612, LOC124900504, AL391294.1, ENSG00000236365,
RPS6KA6, UBE2DNL, PABPC5, PABPC5-AS1, CALM1P1, RN7SL74P, SYTL4, DRP2, BTK, RPL36A, RPL36A-HNRNPH2, ARMCX4, ARMCX1, ARMCX6, AC234775.4, ARMCX2, RNU6-587P, ENSG00000178146, ENSG00000204071, LOC105373299, GPRASP1, ENSG00000223546, BEX4, H2BP9, TEX13A,
RNU6-207P, PWWP3B, ENSG00000224816, TBC1D8B, RIPPLY1, ENSG00000204053, MIR3978, PAK3, AMOT, IL13RA2, RBMXL3, LRCH2, ENSG00000238066, ENSG00000237458, ENSG00000250995, ZCCHC12, LINC01285, ENSG00000224341, ENSG00000227814, AC004973.1, ENSG00000232496, GRIA3, ENSG00000228466, RNU7-69P, CHCHD2P1,
ENSG00000237426, DCAF12L2, MTCO1P53, RUVBL2P1, RPL32P35, SMARCA1, XPNPEP2, RAB33A, SLC25A14, GPR119, OR11Q1P, FRMD7, RNU1-115P, PHF6, RTL8C, ENSG00000284994, WDR4P1, CT45A1, SAGE1, CT45A10, ENSG00000231513, RNU6-972P, SNORD61, ENSG00000291054, GPR101,
LINC02931, ZIC3, RN7SL325P, SPANXB1, MAGEC1, LOC392555, MAGEC2, TRMT1P1, SLITRK2, ENSG00000242186, TMEM185A, DUTP4, GPR50-AS1, BX546450.1, PRRG3, GABRE, ENSG00000242520, MAGEA10, ENSG00000231937, LOC100533997, GABRQ, CSAG1, MAGEA12, CSAG4, LOC105373373,
PNMA6F, ENSG00000063587, ENSG00000232249, BGN, ATP2B3, L1CAM, MIR3202-1, MIR3202-2, MECP2, AC245140.1, FAM50A, OR3B1P, EEF1A1P31, ENSG00000288258, ENSG00000235991, VBP1, ENSG00000225008, ENSG00000228986, IL9R, ENSG00000270570, ENSG00000271309, ENSG00000271365, DUX4L17
